Aplasia/Hypoplasia of the breasts
Homo sapiens, Enrichr library DisGeNET

Set type: genes associated with a disease
Resource: https://www.disgenet.org

Genes (14):
ACTB BMP15 FSHR GLI2 HESX1 LHX4 NR5A1 NUP107 OTX2 POU1F1 PROP1 PSMC3IP SOX3 SPIDR
